Organism: Homo sapiens
Source: Enrichr library Rummagene kinases
Set type: gene sets mined from supplementary tables of open-access papers
Resource: https://rummagene.com/

Genes (232):
RAD9A, POLL, POLD4, CDK7, CCNH, RAD17, DMC1, MUTYH, RFC1, APLF, DCLRE1A, MMS19, PRIM2, UBE2B, POLE2, ATR, RAD51B, FANCM, PCNA, CCNL1, PRKDC, RAD51D, DNA2, ERCC3, FANCI,
LIG3, MBD4, UBE2N, SMUG1, NEIL1, FAAP100, UBE2A, TDG, PMS2, BRIP1, PNKP, FAN1, PARP1, RNASEH2A, NUDT1, RFC2, FAAP24, RAD51, POLD3, ERCC8, GTF2H1, DNTT, RRM2B, POLK, MPG,
CHEK2, BACH1, ERCC1, RNASEH2C, BRCA2, ERCC2, TOP3A, MUS81, TREX2, DDB2, CETN2, XRCC4, LIG1, FAAP20, CHAF1A, UBE2T, MLH3, CENPX, GTF2H2, FANCA, POLQ, ERCC6, RBBP8, HES1, RMI1,
JUNB, PALB2, HMGB1, HLTF, RNH1, RAD23B, POLE, POLM, FEN1, NBN, CLK2, MCM7, XRCC2, PARP2, HAP1, FANCC, MGMT, MRE11, RAD52, TOPBP1, MCM2, ERCC4, PER1, RIF1, APEX2,
MED1, UBE2NL, MCM5, PRPF19, RMI2, GTF2H3, HUS1, NHEJ1, RNF168, GTF2H2C_2, XRCC5, MDC1, RAD1, WRN, TELO2, RAD50, MSH4, XPC, ENDOV, NEIL2, MSH2, MSH3, PARP4, MAD2L2, TREX1,
CUL4A, PARP3, POLA2, XPA, APEX1, RECQL, REV1, TP53, EME1, SLX4, RPA2, H2AX, RPA1, XRCC6, PRIM1, FANCG, PMS1, RFC5, NTHL1, CENPS-CORT, FANCB, RAD51C, DCLRE1C, RDM1, CHEK1,
REV3L, RAD18, RECQL4, RPA3, ECD, RAD54B, RAD23A, SLX1A, GEN1, SPO11, RFC4, CENPS, UNG, POLE3, RNASEH2B, RNASEH1, FANCD2, FANCE, MCM4, APTX, BLM, POLH, MCM6, XAB2, TDP1,
DUT, NEIL3, ATRIP, SSBP1, EME2, POLI, RNF8, FANCL, RNF4, POLD2, BRCA1, XRCC3, UBE2V2, SYCP3, WDR48, GTF2H5, POLE4, EXO1, TDP2, USP1, MSH5, HELQ, POLG, XRCC1, OGG1,
DDB1, POLB, FAH, FANCF, MLH1, GTF2H2C, RAD54L, ERCC5, SHPRH, POLA1, ATM, SPRTN, MCM3, POLD1, DCLRE1B, MSH6, RBX1, RFC3, MNAT1, TOP3B, POLN, RECQL5, ALKBH2, SETMAR, UVSSA,
SEM1, ALKBH3, SLX1B, LIG4, GTF2H4, CUL4B, TP53BP1

Gene set: PMC9976330-mmc1.docx-0-All The Candidate DDR-related Genes DDR1
Study: PMC9976330
